microRNA set: LA16c-360H6.3
Species: Homo sapiens
Database: miEAA, NPInter precursor

microRNAs (3):
- hsa-mir-1303
- hsa-mir-1260b
- hsa-mir-1260a
